# excess paternal pronucleus variant centrosome early emb

Organism: Caenorhabditis elegans
Source: WormBase phenotype annotations

More than one paternal pronucleus is present in the inviable one-cell embryo or there is a defect in centrosome structure.

Genes whose perturbation gives this phenotype (2):
- ima-2 (Importin subunit alpha-2): (RNAi) WBPaper00005599
- syf-1 (Pre-mRNA-splicing factor SYF1): (RNAi) WBPaper00005599

Identifier: WBPhenotype:0001166
Parent terms: is a excess pronucleus early emb
